# occult macular dystrophy

Organism: Homo sapiens
Source: Rat Genome Database disease ontology annotations
Evidence codes: IAGP association of genotype and phenotype

A macular degeneration that is characterized by a central cone dysfunction leading to a loss of vision with a normal fundus and normal fluorescein angiography findings.

Genes annotated directly (4):
- ABCA4 (ATP binding cassette subfamily A member 4): IAGP from ClinVar PMID:10958763
- ALMS1 (ALMS1 centrosome and basal body associated protein): IAGP from ClinVar PMID:25741868
- CAPN5 (calpain 5): IAGP from ClinVar PMID:25741868
- RP1L1 (RP1 like 1): IAGP from ClinVar; IAGP from OMIM; IAGP from ClinVar PMID:20826268; 3 more

Identifier: DOID:0050578
Synonyms: OCCULT MACULOPATHY; OCMD; OMD
Parent terms: is a macular degeneration
